proton-transporting ATP synthase complex assembly
Candidozyma auris, Gene Ontology annotations

The aggregation, arrangement and bonding together of a proton-transporting ATP synthase (also known as F-type ATPase), a two-sector ATPase found in the inner membrane of mitochondria and chloroplasts, and in bacterial plasma membranes.

Identifier: GO:0043461
Synonyms: F-type ATPase complex assembly
Parent terms: is a proton-transporting two-sector ATPase complex assembly
Child terms with annotated genes: mitochondrial proton-transporting ATP synthase complex assembly (1)
Aspect: biological process
Evidence codes: IEA electronic annotation

Genes annotated directly (2):
- CJI97_000970: acts upstream of or within, IEA
- B9J08_000951: acts upstream of or within, IEA

Further genes annotated to more specific terms (1):
- CJI97_000111
